Organism: Xenopus laevis
Source: Gene Ontology annotations
Aspect: biological process
Evidence codes: ISS sequence or structural similarity

Genes annotated directly (1):
- klhl25.L (kelch like family member 25 L homeolog): acts upstream of or within, ISS

GO term: positive regulation of CD4-positive, CD25-positive, alpha-beta regulatory T cell differentiation
Any process that activates or increases the frequency, rate or extent of differentiation of CD4-positive, CD25-positive, alpha-beta regulatory T cells.
Identifier: GO:0032831
Synonyms: positive regulation of CD4-positive, CD25-positive, alpha-beta regulatory T lymphocyte differentiation; positive regulation of CD4-positive, CD25-positive, alpha-beta regulatory T-cell differentiation; positive regulation of CD4-positive, CD25-positive, alpha-beta regulatory T-lymphocyte differentiation; up regulation of CD4-positive, CD25-positive, alpha-beta regulatory T cell differentiation; up-regulation of CD4-positive, CD25-positive, alpha-beta regulatory T cell differentiation; upregulation of CD4-positive, CD25-positive, alpha-beta regulatory T cell differentiation
Parent terms: is a regulation of CD4-positive, CD25-positive, alpha-beta regulatory T cell differentiation; is a positive regulation of CD4-positive, alpha-beta T cell differentiation; is a positive regulation of regulatory T cell differentiation
Regulates: positively regulates CD4-positive, CD25-positive, alpha-beta regulatory T cell differentiation
